Organism: Homo sapiens
Source: Enrichr library Rare Diseases AutoRIF ARCHS4 Predictions
Set type: genes associated with a disease
Resource: https://amp.pharm.mssm.edu/geneshot/

Genes (200):
ABCC1, ABCD1, ADORA2A, ADPRH, AMPD3, ANAPC2, ANXA11, ANXA6, AP5B1, ARAP1, ARHGAP31, ARHGEF11, ARHGEF2, ARID5A, BCL3, C1QA, C1QC, C3AR1, CAPZB, CCR1, CCR5, CCRL2, CD14, CD163, CD274,
CD4, CD40, CD68, CEBPB, CH507-9B2.1, CHMP4B, CLCN7, CMKLR1, CMTR1, CSF1R, CSK, CTSB, CTSH, CTSZ, CYBA, CYTH1, DHX58, DNM2, DOT1L, DPP7, DRAM1, EFHD2, EHBP1L1, EHD1, ELF4,
ELL, EMILIN2, EML3, ENG, FBRS, FCGRT, FERMT3, FMNL3, FOSL2, FURIN, GAA, GADD45B, GAK, GBP2, GNAI2, GPR132, GPR84, GRAMD1A, GRINA, GRN, HCK, HCLS1, HELZ2, HLA-A, ICAM1,
IER3, IFI30, IFNGR2, IL10RA, IL1RN, IL4R, IRF5, ISY1-RAB43, KLF13, LAMP1, LAP3, LAPTM5, LGALS9, LILRB1, LILRB2, LILRB4, LITAF, LRP10, MAN2B1, MAPKAPK2, METRNL, MGAT1, MMP19, MOB3C, MSC,
MVP, MYH9, MYO1G, MYO9B, NFKB1, NFKB2, NFKBIE, NINJ1, NPL, NUCB1, OAS2, OGFR, OSCAR, PARP10, PARP12, PFKFB3, PIK3AP1, PIK3R5, PILRA, PIM3, PLAUR, PLEKHM2, PLEKHO1, PLEKHO2, PLXND1,
PML, PNPLA6, PPP1R12C, PPP1R18, PPP1R9B, PPP6R1, PRKCD, PSAP, PTPN1, RAB35, RAB5C, RAB7B, RAPGEF1, RELB, REXO1, RHOG, RIN3, RIPK1, RNF19B, SBNO2, SDF4, SEPTIN9, SH3BP1, SIGLEC1, SIGLEC9,
SIRPA, SLAMF1, SLAMF7, SLC15A3, SLC2A6, SLC43A2, SOCS1, SOCS3, SPHK1, SPI1, SPSB1, SQOR, SRC, STAB1, STAT5A, STAT6, STK40, STX11, SUN2, TAP1, TBC1D2B, TCIRG1, TFE3, TGFB1, TICAM1,
TLN1, TMBIM1, TMEM127, TMEM259, TNF, TNFAIP2, TNFRSF14, TNFRSF1B, TNIP1, TOM1, TPCN1, TPP1, TRAF1, TRIM25, TRIP10, TYK2, TYMP, UNC93B1, USF2, VASP, WDR1, WDR81, ZC3H12A, ZNF710, ZNFX1

Set: Cutaneous sclerosis
